ZBTB46 (zinc finger and BTB domain containing 46)
Homo sapiens, ChEA3 tissue library, endocrine glands

Content: genes co-expressed with the factor in samples of this tissue

Co-expressed genes (300):
RP11-763B22.3 RP11-216M21.1 TPTE2P6 BMS1P17 NOS3 LRRC7 LGALS9 WDR81 FBXO24 MAN2B2 GRAMD1A UBAP1L PTPN5 TMEM256-PLSCR3 NOS2 AC009299.4 NBPF11 DCDC1 RP11-15J10.8 KMT5B RP11-157L3.11 KCNC4 DNAAF4 MED15 AC011380.8
GLYAT HNRNPUP1 SPAG11B CTD-2331H12.8 RP11-216N14.7 OR1N2 CH17-8C20.4 SUMO2P3 RP11-428O23.1 AC092610.12 RPS11P1 ADCY2 RP11-87C12.2 LGALS9C RP11-718B12.1 RP11-104C4.6 LRRC77P CCDC74BP1 TIMD4 RBMXP2 AC011530.4 ARHGEF15 PRF1 DTNBP1 RNF208
TRIM31 KIF27 GLUD2 RP11-75L1.2 CHCHD2P9 FAM86B3P C11orf24 MDP1 NRDC RP11-669B18.1 CHRDL2 RP11-58K22.2 LIMD2 PRMT7 APOBEC3F TMEM150B DNAJC17 PTPN6 NCOA5 RP11-378G13.2 CTD-2568A17.1 SCTR C8orf82 TCF21 CTD-2290C23.1
RNF222 NDP TAF10 PRR4 INO80D IFI27 FBXO16 SEM1 BRMS1 SPATA2P1 NPDC1 CCDC137 NYAP2 ADARB1 NFATC3 MISFA CPLX4 CDNF IGFL4 PLAAT4 FABP3 CDC42P6 RBM26 EPAS1 FOXO6
TMEM35A NPM1P27 SNRK SPAG16 CTRL SNX20 PLSCR1 GGNBP2 PIK3C2B CRAMP1 ALOX12P2 RBFA SFR1 RP11-815N9.2 GPX1P2 PITPNB LAP3 DIPK2B ESS2 PSKH1 RP1-217P22.2 RP11-484L7.2 TZMP1 RP11-108M9.5 DHTKD1
NHLRC3 HEPHL1 KDM4D NIPAL2 COA6 RPL37P2 RP11-613M10.9 PNLIPP1 CSTL1 RP11-542C16.2 DHRS4 RPL5P8 FER1L5 TBCB SPAG8 HGS ATP5F1AP2 ACTR3B CD6 RALGPS1 IFI30 MEAF6 RNFT1 VHL LRRC37A2
AC004158.1 SULT1A2 RP13-726E6.2 CUBN EGFL7 OGDH NGDN MATK GFOD3P RPL15P2 SENP8 AP4B1 FAM221B NDUFV2P1 LGMNP1 GLB1L2 SLC7A13 EXOSC7 SMIM26 RPL29P12 MYBBP1A SETD6 CHIAP2 ITGAL RP11-490G8.1
MAN2A2 USP29 OR51E2 PPP2R2D BGLAP CRNKL1 RAPSN CFAP70 MLYCD CLEC3A ZFYVE19 RP11-190G13.4 RPSAP36 PCBP1 GPX1P1 SLC71A3P IFT38 NBPF8 SALL2 CCDC183 DOT1L GRHL2 TUFM CRTAM SETD1A
AMER3 JDP2 MYOM3 SAMD9L RBM47 DET1 EPPIN FUT4 ADAT1 SGK3 MRPS31P5 TMEM52 TRIOBP EDF1 LRRC74BNL SP3 MMRN2 AC243587.1 HMGN2P5 AC000095.12 NUMA1 SH2D1B RHOBTB2 SLC30A5 LMO7
ARHGAP27 PACRG VDAC1P8 GATM NIM1K PARVB NUDT3 CARINH ANKRD23 AC006335.11 RBM10 ASMTL PRKD2 PSME2 PSMB3 BRF2 AC007192.4 ZFTA LASP1NB NBPF12 AP000347.4 PSME2P2 FAM110C SAA2 OR2A1
NLRP3 RP13-33H18.1 GIPR TMEM231 LIMK2 CACNA1C ANKRD16 OGFOD2 SBF1 CAT SDHAP1 FRA10AC1 ZNF813 NAP1L6P RP4-777O23.3 ENPP7P8 BRDT RP11-250H24.2 NLRP12 GLYCTK NKD1 OR2A9P RP4-631H13.6 IFNAR2 CDK3
FAM238A PAIP1 TMEM260 NEURL4 AGAP5 TRIM26BP RPS3AP34 GPR141 TTC36 RP11-141C7.2 SPATA31A7 GTF2IP12 MAN2C1 C1QTNF9 NKAPP1 LIPT1 GSDMC UHRF2P1 PLGLB2 ARMC5 ABHD16A RP11-815J4.6 PTPRQ SNUPN AGAP9
